Organism: Xenopus tropicalis
Source: Alliance of Genome Resources disease annotations
Evidence codes: IEA electronic annotation

Associated genes (1):
- syne4 (spectrin repeat containing nuclear envelope family member 4): implicated via orthology, IEA based on SYNE4 (Hsa)

Disease: autosomal recessive nonsyndromic deafness 76
An autosomal recessive nonsyndromic deafness that is characterized by prelingual onset with high frequency, progressive hearing loss and has material basis in mutation in the SYNE4 gene on chromosome 19q13.
Identifier: DOID:0110524
Synonyms: autosomal recessive deafness 76; AUTOSOMAL RECESSIVE NONSYNDROMIC HEARING LOSS 76; DFNB76; SYNE4-RELATED CONDITION; SYNE4-RELATED HEARING LOSS
Parent terms: is a autosomal recessive nonsyndromic deafness
